parathion degradation
Mus musculus, MouseCyc, ConsensusPathDB

Genes (2):
- Pon1 (paraoxonase 1)
- Pon2 (paraoxonase 2)
